# Maxillary double lip

Organism: Homo sapiens
Source: Enrichr library Rare Diseases AutoRIF Gene Lists
Set type: genes associated with a disease
Resource: https://amp.pharm.mssm.edu/geneshot/

Genes (10):
ARC, BORA, CAST, CFD, FGF8, HP, NODAL, NUCLEOLIN, PTER, SRI
